Relations of Homo sapiens ADAR in MSigDB transcription factor motif sets, through Pathway Commons

ADAR has its expression controlled by IRF1; IRF7; IRF8.